# Blood Pressure

Organism: Homo sapiens
Source: Harmonizome dataset dbGAP Gene-Trait Associations
Set type: trait
Association: gene-trait associations curated from genetic association studies
Measurement: genetic association by data aggregation from genome-wide association and other genetic association studies

PRESSURE of the BLOOD on the ARTERIES and other BLOOD VESSELS. (Experimental Factor Ontology, EFO_0004325)

Genes (454):
HECTD4, CSK, NT5C2, SH2B3, PLXNA4, ATXN2, ARSB, FES, CABCOCO1, ARHGAP42, SLC39A8, MTHFR, CACNB2, PLCE1, LRIT3, HFE, LUZP2, GOSR2, PRKG1, MECOM, EGFLAM, H1-6, CACNA2D1, CDADC1, BAG6,
ATP2B1, FREM1, CYP17A1, GUCY1A1, CASZ1, SRPX2, ARHGAP22, KLF3-AS1, MOV10, CDH13, NRG3, ZNF286B, CYP2C18, XKR4, PLEKHA7, SLC24A3, ACBD6, MCF2, ULK4, ALDH1L1, MTUS2, CCN3, ANK2, TMOD2, ZNF652,
RYR2, SAMSN1, CCSER1, DCHS2, CAPZA1, ACBD4, PLCD3, CFAP299, TNFAIP8, MAP4, PRLR, ZNF385D, ARHGAP10, ABHD17B, LRGUK, FHIT, C9orf85, SORCS1, ZNF618, DOCK4, BNC2, TGFBR2, STK39, ALOX5, CDH26,
TTC28-AS1, ANKRD2, DPP10, CTNNA1, GALNTL6, DNAH8, DLG5, SELENOF, SGCD, ST3GAL1, SYT14, EYA1, CIPC, NOVA1, BPIFA3, EYA4, FLJ46010, BTD, PDE4B, BBS9, KAZN, PPP4R3B, RNF144B, OPCML, FLVCR1,
SUMF1, ZNF76, FRMPD4, CDC7, HS2ST1, UBE2E2, MED12L, DMGDH, VPS37A, PREX1, GPC6, STXBP6, GABRG1, PCDHA11, PCDHA2, PCDHA9, PCDHA10, PCDHA8, PCDHA5, PCDHA3, PCDHA1, PCDHA7, PCDHA6, PCDHA4, RFX8,
SCN1A, HDAC9, APIP, GAREM1, CNTN4, CNTNAP5, MEF2C, SLC35F1, PHACTR3, PCDHAC1, PCDHA13, PCDHA12, AVPI1, LYRM4, CPVL, CNKSR3, RNF24, TNR, CAMK4, SLC9A9, CYYR1, TMEM117, TBC1D4, ZNF639, DNAH5,
GPR176, SEMA5A, PRKD1, EDEM1, GPATCH2L, NALF1, RNF157, SLC6A3, SYNE1, CTNNA2, FAM13A, ST6GALNAC3, EXOC4, HSD17B4, MACROD2, TMOD3, PNPT1, CUBN, SCG5, CREB5, C8orf34, ZBTB16, AOAH, GLIPR2, ZNF19,
OR51E1, FUT9, FMNL2, WWOX, NAB1, RAP1A, RASGRP3, DTNBP1, LRP1B, SHANK2, SLC4A1, MYO1E, RSL24D1, SLC26A6, HIF1A, FRMPD1, AFF2, TEKTL1, IL12RB2, JAZF1, DAB1, RBM20, JAKMIP1, WWC2, RPTOR,
LOC100128105, FAM107B, AUTS2, ROBO2, SORBS3, NFATC1, KCNJ1, PALD1, RBMS3, NAA60, PPP2R5E, FCHO1, UNC79, SATB2, ENOX1, FRMD4A, CSMD1, PROM1, JAM2, DNAJC11, APOL4, GPHN, GLRX, PXDNL, NRXN1,
SNX29, RAB6B, NCKAP5, FPR3, HECW1, MCMBP, BUD31, ASPG, PTCD1, SLC39A11, STAC, SLC25A24, CIBAR1, TNFSF8, CHRNB3, DENND4A, PRKAG2, EEF1A1, RPL7AP72, P4HA2, GDF2, SRGAP1, TNFRSF11B, BTNL2, NAV1,
IL21R, ZSCAN32, FAH, SH3BP4, MYH4, CPM, WNT7A, INPP5F, CSGALNACT1, LZTR1, MDGA2, C19orf12, CTNND2, CCDC149, CXCR2, NFATC2, MYL12B, CNTNAP2, FMN2, TRA, SLC44A3, SMAD3, NEGR1, MESD, MATCAP2,
ANLN, CPAMD8, NLRP4, KLK2, ZNF184, GALNT13, CFTR, CHN2, CEMIP, CAMTA1, AFF3, SKAP2, CTDSPL, TRIM17, EMILIN2, VDR, MICB, RNLS, KIAA1549, SBF2, NXF2, NXF2B, MPPED1, SPAG16, IL33R,
LIPI, SGCG, ALPK2, NR1H3, SAMD12, ACP2, CCBE1, SEC23IP, NAV3, SLC1A3, CYP19A1, PSMG4, CTNNA3, PML, PCSK5, GPR148, CAST, TRAM2, RFLNA, CDC50CP, CARMIL1, FIG4, TIAM1, TSNARE1, ASIC2,
MMP16, DSTYK, POU6F2, MTFR1, TNS3, CEACAM7, HUNK, ERGIC1, SAFB2, SAFB, RBM12B, SEMA3C, STOX1, TPP2, IQGAP2, CHRM5, AVEN, PTPN14, MTO1, PRR5L, GRIK2, ADAM12, SLC35F3, PARM1, PRKN,
ASPA, ITPK1, DMD, MOXD1, ATP2B2, AMPH, CEP128, RAP1GAP2, MAP1B, TYRO3, SAMD5, OSTC, PRCD, ZNF485, PRMT8, SP140L, MYH14, CASC15, PHF13, MAGI1, RIN3, NF1, GCNT1, NAE1, SEC14L4,
FOXO3, ACTN2, CDK14, LAMB1, IK, RYR3, KIF26A, CFAP36, POTEKP, KCNN3, IL1RAPL1, TMEM181, MARVELD2, CTBP2, SINHCAF, SCG3, SACS, TNS1, H4C3, USP6NL, P3H2, SUGT1P3, SRPK1, SGCZ, AGBL1,
CGAS, DSCAM, WWC1, NAT10, ZNF326, CNTN6, CPE, MAPKAPK2, ERC1, TMEM132D, TLE1, ADAR, ADAMTS9, DSCAML1, KIFBP, TRPC4, IFT43, KCNIP4, SH3GL3, RAB4A, CDK15, SYN3, ADAM33, TATDN1, MYO16,
CXADR, STX17, BCL2, ENTREP2, AADACL4, ABCA1, IDO1, LIPF, NWD2, KCTD18, THSD4, COL9A1, NAALADL2, MKLN1, TMEM114, PTPRD, CLDN24, CLDN22, AP1S3, PCNT, CADPS, PTCHD4, PPM1L, TTC29, CDYL,
MORN1, KIAA0825, PPP1CB, SLC41A2
